Organism: Danio rerio
Source: Alliance of Genome Resources curated wild-type expression
Aspect: zebrafish anatomy

Genes expressed here (2):
- bglap (bone gamma-carboxyglutamate protein): (Larval:Days 7-13, immunohistochemistry) PMID:16458082; (Larval:Days 14-20, RNA in situ) PMID:16458082; 1 more
- mgp (matrix Gla protein): (Larval:Days 7-13, RNA in situ) PMID:16458082; (Larval:Days 14-20, RNA in situ) PMID:16458082

Structure: basioccipital
Large median unpaired cartilage bone that contacts the exoccipital, epiotic and pterotic dorsally, and the parasphenoid anteriorly. Forms the posteroventral hind margin of the cranium, articulates with the centrum of the first vertebra. Bears a posteroventral pharyngeal process that is flattened ventrally and opposes the pharyngeal teeth of the fifth pair of ceratobranchials.
Identifier: ZFA:0000472
Parent terms: is a endochondral bone; part of occipital region; part of chondrocranium; part of neurocranium
